Organism: Caenorhabditis elegans
Source: WormEnrichr library GO Molecular Function 2018
Set type: genes annotated to a Gene Ontology molecular function

Genes (12):
- F10E9.4 (uncharacterized protein)
- rpac-19 (putative DNA-directed RNA polymerases I and III subunit RPAC2)
- rpac-40 (DNA-directed RNA polymerases I and III subunit RPAC1)
- rpb-10 (DNA-directed RNA polymerases I, II, and III subunit RPABC5)
- rpb-12 (DNA-directed RNA polymerases I, II, and III subunit RPABC4)
- rpb-5 (DNA-directed RNA polymerases I, II, and III subunit RPABC1)
- rpb-6 (putative DNA-directed RNA polymerases I, II, and III subunit RPABC2)
- rpb-8 (putative DNA-directed RNA polymerases I, II, and III subunit RPABC3)
- rpoa-1 (DNA-directed RNA polymerase I subunit RPA1;DNA-directed RNA polymerase subunit)
- rpoa-12 (DNA-directed RNA polymerase subunit)
- rpoa-2 (DNA-directed RNA polymerase I subunit RPA2 homolog)
- rpoa-49 (RNA polymerase I associated factor, A49-like protein)

Gene list: RNA polymerase I activity (GO:0001054)
